GO term: vesicle lumen
Species: Rattus norvegicus
Database: Gene Ontology annotations
Description: The volume enclosed by the membrane or protein that forms a vesicle.
Identifier: GO:0031983
Parent terms: is a organelle lumen; part of vesicle
Child terms with annotated genes: cytoplasmic vesicle lumen (21); multivesicular body, internal vesicle lumen (1)
Aspect: cellular component
Evidence codes: IDA direct assay

Genes annotated directly (1):
- Apob (apolipoprotein B): located in, IDA PMID:12091487

Further genes annotated to more specific terms (22):
- Ada (adenosine deaminase)
- Adcyap1 (adenylate cyclase activating polypeptide 1)
- Cck (cholecystokinin)
- Crh (corticotropin releasing hormone)
- Dbh (dopamine beta-hydroxylase)
- Egfr (epidermal growth factor receptor)
- Faslg (Fas ligand)
- Ghrl (ghrelin and obestatin prepropeptide)
- Grp (gastrin releasing peptide)
- Hcrt (hypocretin neuropeptide precursor)
- Igf1 (insulin-like growth factor 1)
- Lcn2 (lipocalin 2)
- Pcsk1 (proprotein convertase subtilisin/kexin type 1)
- Pcsk2 (proprotein convertase subtilisin/kexin type 2)
- Pdyn (prodynorphin)
- Penk (proenkephalin)
- Prss57 (serine protease 57)
- Prtn3 (proteinase 3)
- Serpini1 (serpin family I member 1)
- Spata31 (spermatogenesis associated 31)
- Vps13a (vacuolar protein sorting 13 homolog A)
- Zp3r (zona pellucida 3 receptor)
